Organism: Sus scrofa
Source: Gene Ontology annotations
Aspect: biological process
Evidence codes: IBA biological aspect of ancestor; IEA electronic annotation; ISS sequence or structural similarity

Genes annotated directly (3):
- DSG1 (desmoglein 1): involved in, IEA; ISS
- MED1 (mediator complex subunit 1): involved in, ISS; IEA
- ZBED2 (zinc finger BED-type containing 2): involved in, IBA; IEA

Genes annotated directly: involved in, IEA (13):
- ALOX15B (arachidonate 15-lipoxygenase type B)
- PKP1 (plakophilin 1)
- PRKCH (protein kinase C eta)
- DSP (desmoplakin)
- METTL1 (methyltransferase 1, tRNA methylguanosine)
- ETV4 (ETS variant transcription factor 4)
- NCOA3 (nuclear receptor coactivator 3)
- MACROH2A2 (macroH2A.2 histone)
- FOXC1 (forkhead box C1)
- NUMA1 (nuclear mitotic apparatus protein 1)
- VDR (vitamin D receptor)
- ZDHHC18 (zinc finger DHHC-type palmitoyltransferase 18)
- TRIM16 (tripartite motif containing 16)

GO term: positive regulation of keratinocyte differentiation
Any process that activates or increases the frequency, rate or extent of keratinocyte differentiation.
Identifier: GO:0045618
Synonyms: up regulation of keratinocyte differentiation; up-regulation of keratinocyte differentiation; upregulation of keratinocyte differentiation
Parent terms: is a positive regulation of epidermal cell differentiation; is a regulation of keratinocyte differentiation; is a positive regulation of multicellular organismal process
Regulates: positively regulates keratinocyte differentiation
